GO term: nuclear membrane disassembly
Species: Macaca mulatta
Database: Gene Ontology annotations
Description: The controlled breakdown of the nuclear membranes, for example during cellular division.
Identifier: GO:0051081
Parent terms: is a membrane disassembly; is a nuclear membrane organization
Child terms with annotated genes: mitotic nuclear membrane disassembly (4)
Aspect: biological process
Evidence codes: IEA electronic annotation

Genes annotated directly (2):
- AKAP8L (A-kinase anchoring protein 8 like): involved in, IEA
- PADI4 (peptidyl arginine deiminase 4): involved in, IEA

Further genes annotated to more specific terms (4):
- PRKCB (protein kinase C beta)
- PRKCA (protein kinase C alpha)
- CDK1 (cyclin dependent kinase 1)
- DCTN1 (dynactin subunit 1)
